# mitochondrial translational termination

Organism: Drosophila melanogaster
Source: Gene Ontology annotations
Aspect: biological process
Evidence codes: IBA biological aspect of ancestor; IEA electronic annotation; ISS sequence or structural similarity

The process resulting in the release of a polypeptide chain from the ribosome in a mitochondrion, usually in response to a termination codon (note that mitochondria use variants of the universal genetic code that differ between different taxa).

Genes annotated directly (3):
- CG6094 (uncharacterized protein): involved in, ISS; IBA
- mRF1 (mitochondrial translation release factor 1): involved in, ISS; IEA
- mRRF1 (mitochondrial ribosome recycling factor 1): involved in, IBA

Identifier: GO:0070126
Synonyms: mitochondrial translation termination
Parent terms: is a translational termination; part of mitochondrial translation
